# monoacylglycerol lipase activity

Organism: Bos taurus
Source: Gene Ontology annotations
Aspect: molecular function
Evidence codes: IBA biological aspect of ancestor; IEA electronic annotation; ISS sequence or structural similarity

Catalysis of the reaction: a monoacylglycerol + H2O = a fatty acid + glycerol + H+.

Genes annotated directly (12):
- PNLIPRP2 (pancreatic lipase related protein 2): enables, ISS; IEA
- ABHD16A (abhydrolase domain containing 16A, phospholipase): enables, IEA; IBA; ISS
- ABHD3 (abhydrolase domain containing 3, phospholipase): enables, IBA
- ABHD2 (abhydrolase domain containing 2, acylglycerol lipase): enables, IEA; ISS; IBA
- LIPE (lipase E, hormone sensitive type): enables, IEA; ISS
- ABHD6 (abhydrolase domain containing 6, acylglycerol lipase): enables, IEA; ISS; IBA
- ABHD1 (abhydrolase domain containing 1): enables, IBA
- MGLL (monoglyceride lipase): enables, IEA
- DAGLB (diacylglycerol lipase beta): enables, IEA
- DAGLA (diacylglycerol lipase alpha): enables, IEA
- ABHD15 (abhydrolase domain containing 15): enables, IBA
- ABHD12 (abhydrolase domain containing 12, lysophospholipase): enables, IEA; ISS

Identifier: GO:0047372
Parent terms: is a lipase activity; is a carboxylic ester hydrolase activity
